microRNA set: regulation of vesicle fusion (GO:0031338)
Species: Rattus norvegicus
Database: miEAA, GO Annotations indirect mature

microRNAs (3):
rno-miR-292-5p rno-miR-30a-5p rno-miR-30e-5p
